Factor: Mbd1 (methyl-CpG binding domain protein 1)
Species: Mus musculus
Database: ChIP-Atlas target genes
Method: ChIP-seq peaks within 1 kb of the transcription start site, averaged over public experiments; at most 1,000 genes are listed

Genes ranked by mean peak score (379):
Oasl1 Sspn Fam234a Cpsf6 Asmt Sfi1 Fzd1 Nop14 Grk4 Trim44 Plxnd1 Them6 Ppp1r3d Fam217b Riox1 Synm Tle4 Kbtbd8 Fndc10 Misp3 Trim62 Ccdc85c Sesn1 Pmm1 Frat1
Tmem231 Mkx Tssk6 Ndufa13 Strap Prkce Zfp280d Uhrf2 Tmem267 Mfsd1 Cnnm2 Enah Kbtbd7 Nptxr Deptor Sox11 Nog Vgll4 Rnf157 Etnk1 Usp6nl Sdf4 B3galt6 Tasor Parp12
Mocs3 Dpm1 Zfp3 Tent5a Npr3 Dact1 Ncoa3 Ddhd1 Smpd2 Ppil6 Fgf18 Spata31e2 Gadd45gip1 Nfix Bcr Sf3b5 Slc30a1 Rerg Spry1 Ero1b Tacc1 Mafa Gas2 Fancf Fam20c
Fzd7 Zbtb12 Mkrn1 Basp1 Lcmt2 Mapda Frat2 Foxo6 Eid2b Kcnk3 Bola1 Gpr135 Anks6 Enox1 Odf2 Limd2 Gda Ppm1l Adra1d Spryd7 Mmp15 Gnas Fat4 Tbkbp1 Dusp2
Wnt9a Dazap2 Mesd Phf21b Lrrc73 Ica1l Cenpb Neto2 Hddc2 6430548M08Rik Pparg Fam222a Elovl4 Tril Got2 Ddx17 Abhd15 Tigd5 Eef1d Foxo1 Tmem158 Sh3rf3 Sfmbt1 Rimbp3 Sulf2
Pdxp Med31 Jarid2 Fjx1 Dtx4 Crtap 4930563E22Rik Smap1 Gnao1 Klf3 Itga1 Foxn2 Fam120b Arl6ip4 Olfm1 Itpka Lca5l Chgb Radil Gpbp1 Tprn Mgat3 Atp1b1 Zcchc14 Tex2
Naaa Hspa2 Zbtb46 Fbxw4 Zfp341 Tmem185b Slc25a29 Slc22a23 Samd5 Mertk Hspa1l Hspa1a Idh2 H4f16 Fbxl14 Scand1 Kcnmb4 Kbtbd6 Cnbd2 Zfp664 Vav3 Pou6f1 Ccdc92 Rell2 Rad50
Hdac3 Adam15 Trak2 Sgk3 Rab32 Arhgap26 Adcy9 Tet3 Zfp800 Ydjc Tysnd1 Tcte2 Sema7a Riox2 Reps1 Pkp4 Nfatc2 Kctd1 Hspa1b Ccdc116 Afdn Pim3 Lsm4 Hoxd13 Eogt
Tfap2a Mxi1 Apba1 Matcap1 Strbp Prkd3 Adrb1 Abtb2 Pdzrn3 Hacd1 H2bc27 Akap12 Sgce Rab11fip3 Peg10 Cdk5r1 Thsd7a Stac2 Scaf4 Samd4 Rgs9bp P3h2 Ncoa2 Fndc3a Ankrd27
Zeb1 Stk35 Rab40b Nol4l Fbxl15 Phlda2 Mpc1 Kirrel3 Gprc5c Fzd9 Ccdc62 Vps16 Prrg4 Pced1a Klhl23 Ism2 Adamts17 Sorcs1 Scube3 Kif21a Foxd2 Zcwpw1 Nme3 Acvr2b Ntn1
Fgfr3 Ece2 Mypop Ankrd37 Prex2 Igf2bp1 Dbndd2 Cry1 Atp7b Alg11 Zdhhc14 Runx1t1 Lyz2 Kansl1 Dipk2a Adamts7 Dync2i2 Trim7 Traf3 Klhl33 Adgrl1 Smarca5 Mrpl36 Fem1a Cnnm3
Ccdc148 Atf7ip Tpm1 Syngr1 Rassf5 Ptpdc1 Onecut2 Hmces Flt1 Sobp Rbpms2 Epm2a Dnaja4 Txndc16 Srpk2 Gpr137c Dclk2 Bst2 Acsl1 Zfp821 Prkg1 Pced1b Gchfr Amigo2 Mtcl2
Nptx1 Itpk1 Dhtkd1 Tcf7l2 Tbc1d1 Fzd8 Fzd3 Cmtm4 B3glct Kdm2a Cep78 Thpo Galnt11 Chrd Arpc3 Opn3 Glis2 Fam53b Supt20 Inhbb Rnf228 Ctxn1 Rnpepl1 Kdm7a Wrn
Tmem62 Tbc1d12 Ssbp4 Slc4a11 Purg Zfp964 Zfp777 Zcchc3 Tmem243 Plxnb1 Plpp6 Kcng3 Cdh13 Spata6l Sarm1 Ppp1r3e Fam171b Ankrd54 Maf Znrf3 Nanos1 Cux1 Hes6 Fgfbp3 Dhx40
Cnr1 Cdk6 Macrod2 Irs2 Npr1 Nid2 Larp1b Dll1 Sfrp5 Pde4a Neurog2 Hps6 Slc2a8 Dop1b Btbd9 Vldlr Tram1l1 Nol4 Scn5a Cables1 Nit2 Epb41l4a Rap1gap2 Ptger3 Cpm
Foxf2 Cenpv Zfp41 Cnnm4
